microRNA set: GALR2
Species: Homo sapiens
Database: miEAA, miRTarBase mature

microRNAs (1):
- hsa-miR-26b-5p
